Organism: Homo sapiens
Source: HGNC gene groups

Members (64):
- PCDHGB1 (protocadherin gamma subfamily B, 1)
- PCDHGCT (protocadherin gamma constant)
- PCDHA2 (protocadherin alpha 2)
- PCDHGA8 (protocadherin gamma subfamily A, 8)
- PCDHA11 (protocadherin alpha 11)
- PCDHA13 (protocadherin alpha 13)
- PCDHGA2 (protocadherin gamma subfamily A, 2)
- PCDHA@ (protocadherin alpha cluster, complex locus)
- PCDHB7 (protocadherin beta 7)
- PCDHA7 (protocadherin alpha 7)
- PCDHGA6 (protocadherin gamma subfamily A, 6)
- PCDHGA5 (protocadherin gamma subfamily A, 5)
- PCDHA8 (protocadherin alpha 8)
- PCDHGB4 (protocadherin gamma subfamily B, 4)
- PCDHB2 (protocadherin beta 2)
- PCDHB19P (protocadherin beta 19 pseudogene)
- PCDHB17P (protocadherin beta 17 pseudogene)
- PCDHA6 (protocadherin alpha 6)
- PCDHGA4 (protocadherin gamma subfamily A, 4)
- PCDHGB7 (protocadherin gamma subfamily B, 7)
- PCDHB3 (protocadherin beta 3)
- PCDHB8 (protocadherin beta 8)
- PCDHACT (protocadherin alpha constant)
- PCDHA5 (protocadherin alpha 5)
- PCDHB9 (protocadherin beta 9)
- PCDHGB5 (protocadherin gamma subfamily B, 5)
- PCDHB13 (protocadherin beta 13)
- PCDHG@ (protocadherin gamma cluster)
- PCDHGC4 (protocadherin gamma subfamily C, 4)
- PCDHGC3 (protocadherin gamma subfamily C, 3)
- PCDHB12 (protocadherin beta 12)
- PCDHA4 (protocadherin alpha 4)
- PCDHB@ (protocadherin beta cluster)
- PCDHAC2 (protocadherin alpha subfamily C, 2)
- PCDHA14 (protocadherin alpha 14 (pseudogene))
- PCDHB18P (protocadherin beta 18 pseudogene)
- PCDHB10 (protocadherin beta 10)
- PCDHGA3 (protocadherin gamma subfamily A, 3)
- PCDHGB8P (protocadherin gamma subfamily B, 8 pseudogene)
- PCDHGA11 (protocadherin gamma subfamily A, 11)
- PCDHGB9P (protocadherin gamma subfamily B, 9 pseudogene)
- PCDHA10 (protocadherin alpha 10)
- PCDHB15 (protocadherin beta 15)
- PCDHB5 (protocadherin beta 5)
- PCDHA3 (protocadherin alpha 3)
- PCDHAC1 (protocadherin alpha subfamily C, 1)
- PCDHGB2 (protocadherin gamma subfamily B, 2)
- PCDHGA9 (protocadherin gamma subfamily A, 9)
- PCDHGA1 (protocadherin gamma subfamily A, 1)
- PCDHB1 (protocadherin beta 1)
- PCDHGC5 (protocadherin gamma subfamily C, 5)
- PCDHA1 (protocadherin alpha 1)
- PCDHB4 (protocadherin beta 4)
- PCDHGB6 (protocadherin gamma subfamily B, 6)
- PCDHGA12 (protocadherin gamma subfamily A, 12)
- PCDHA9 (protocadherin alpha 9)
- PCDHB14 (protocadherin beta 14)
- PCDHB11 (protocadherin beta 11)
- PCDHGB3 (protocadherin gamma subfamily B, 3)
- PCDHGA10 (protocadherin gamma subfamily A, 10)
- PCDHB16 (protocadherin beta 16)
- PCDHGA7 (protocadherin gamma subfamily A, 7)
- PCDHA12 (protocadherin alpha 12)
- PCDHB6 (protocadherin beta 6)

Gene group: Clustered protocadherins
References: PMID:11230163, PMID:23900538, PMID:28268172, PMID:32679536.
Identifier: HGNC group 20
Parent terms: subgroup of Protocadherins (PCDH)
